Organism: Homo sapiens
Source: Harmonizome dataset GAD Gene-Disease Associations
Set type: disease
Association: gene-disease associations curated from genetic association studies
Measurement: genetic association by data aggregation from genome-wide association and other genetic association studies

Genes (14):
AKT1, DRD2, PDE4B, GSTP1, DRD3, HSPG2, CYP1A2, SOD2, ABCB1, GFRA2, CYP2D6, COMT, HTR2C, HTR2A

Set: dyskinesia, drug-induced
